# urinary system mesentery

Organism: Mus musculus
Source: Alliance of Genome Resources curated wild-type expression
Aspect: anatomical structure

Genes expressed here (27):
- Shox2 (SHOX homeobox 2): (TS21, RNA in situ)
- Maf (MAF bZIP transcription factor): (TS21, RNA in situ)
- Podn (podocan): (TS23, RNA in situ) PMID:21267068
- Slit2 (slit guidance ligand 2): (TS22, RNA in situ) PMID:10349621; (TS20, RNA in situ) PMID:10349621
- Dcx (doublecortin): (TS21, RNA in situ)
- Crtap (cartilage associated protein): (TS20, RNA in situ)
- Smoc2 (SPARC related modular calcium binding 2): (TS21, RNA in situ)
- Wnt5a (WNT family member 5A): (TS21, RNA in situ)
- Gabarapl1 (GABA type A receptor associated protein like 1): (TS23, RNA in situ) PMID:21267068
- Col9a1 (collagen, type IX, alpha 1): (TS20, RNA in situ)
- Col19a1 (collagen, type XIX, alpha 1): (TS21, RNA in situ)
- 6720477C19Rik (RIKEN cDNA 6720477C19 gene): (TS21, RNA in situ)
- Gata6 (GATA binding protein 6): (TS23, RNA in situ) PMID:21267068
- Osr2 (odd-skipped related 2): (TS21, RNA in situ)
- P4ha1 (procollagen-proline, 2-oxoglutarate 4-dioxygenase (proline 4-hydroxylase), alpha 1 polypeptide): (TS20, RNA in situ)
- Colec12 (collectin sub-family member 12): (TS23, RNA in situ) PMID:21267068
- Prdm1 (PR domain containing 1, with ZNF domain): (TS21, RNA in situ)
- Dkk1 (dickkopf WNT signaling pathway inhibitor 1): (TS21, RNA in situ)
- Sparc (secreted acidic cysteine rich glycoprotein): (TS21, RNA in situ)
- Mybpc1 (myosin binding protein C, slow-type): (TS21, RNA in situ)
- Col6a1 (collagen, type VI, alpha 1): (TS20, RNA in situ)
- Pcdh19 (protocadherin 19): (TS20, RNA in situ) PMID:16682261
- Col16a1 (collagen, type XVI, alpha 1): (TS20, RNA in situ)
- Ltbp1 (latent transforming growth factor beta binding protein 1): (TS20, RNA in situ)
- Gata2 (GATA binding protein 2): (TS20, knock-in reporter) PMID:15542836
- Il33 (interleukin 33): (TS23, RNA in situ) PMID:21267068
- Tgm2 (transglutaminase 2, C polypeptide): (TS23, RNA in situ) PMID:21267068

Further genes annotated to more specific terms (111):
4933409K07Rik, 5830407P18Rik, 6720475J19Rik, Acox3, Acss1, Adam19, Adam24, Arl1, Arl2bp, Aspn, B230117O15Rik, Bgn, C1qa, C1qtnf2, Carhsp1, Ccdc182, Cd34, Col3a1, Col4a2, Col4a5, Col5a2, Col6a3, Col8a2, Cpb2, Csrp1,
Cthrc1, Cxadr, Cxxc4, Dcn, Ddx47, Dnm3os, Dtna, Dzip1, Egfl6, Elavl1, Fbln2, Fbn2, Fbp1, Fktn, Fyttd1, Gas6, Gopc, Gpc3, Gpd1, Gpr183, Greb1, Gria4, Gtf2f1, Gtf2f2, Gulp1,
Hoxa10, Igf1, Isl1, Islr2, Kpna2, Krt19, Lama4, Lgi3, Lhx1os, Limd2, Lims1, Loxl1, Ltbp3, Matn1, Meg3, Mfap1b, Mfap2, Mfap3, Mfap4, Mfap5, Mgp, Ms4a6b, Mtch2, Muc16, Mynn,
Ncbp2, Nherf1, Nipsnap3b, Nuf2, Nusap1, Pcnt, Pcsk9, Pcyox1, Plscr2, Poldip2, Prc1, Prickle2, Psmc2, Ptn, Ptp4a2, Ptprz1, Rad23b, Rbms2, Rhoa, Riok2, Rps9, Sgcb, Sh3bgrl, Slc3a1, Snrnp70,
Srrd, Tgfb2, Tgfbi, Tgm5, Timp2, Tmem100, Trpc2, Vcan, Xist, Ywhab, Zfp623

Identifier: EMAPA:17367
Parent terms: part of urinary system
Child terms with annotated genes: urogenital mesentery (120)
